Disease: Early-onset parkinsonism-intellectual disability syndrome
Species: Homo sapiens
Database: Orphanet rare diseases and associated genes
Description: A rare X-linked syndromic intellectual disability characterized by infantile-onset non-progressive intellectual deficit (with psychomotor developmental delay, cognitive impairment and macrocephaly) and early-onset parkinsonism (before 45 years of age), in male patients.
Identifier: ORPHA:2379
Parent terms: is a Rare parkinsonian syndrome due to genetic neurodegenerative disease; is a Rare syndromic intellectual disability without multiple congenital anomalies/dysmorphic syndrome; is a Rare parkinsonian syndrome due to neurodegenerative disease

Associated genes (1):
- RAB39B (RAB39B, member RAS oncogene family): disease-causing germline mutation(s) (loss of function), PMID:25434005
